Gene set: rpa3
Species: Homo sapiens
Database: Harmonizome dataset GeneRIF Biological Term Annotations
Description: replication protein A3, 14kDa.  (NCBI Entrez Gene Database, 6119)
Set type: biological term
Association: gene-biological term associations from literature-supported statements describing functions of genes
Measurement: association by literature curation

Genes (8):
- ACTB (actin beta)
- BZW1 (basic leucine zipper and W2 domains 1)
- MACC1 (MET transcriptional regulator MACC1)
- NXPH1 (neurexophilin 1)
- OCM (oncomodulin)
- PRPS1L1 (phosphoribosyl pyrophosphate synthetase 1 like 1)
- RAC1 (Rac family small GTPase 1)
- RPA3 (replication protein A3)
